Set: Creutzfeldt-Jakob disease
Species: Homo sapiens
Database: Enrichr library Rare Diseases GeneRIF Gene Lists
Set type: genes associated with a disease
Resource: https://www.ncbi.nlm.nih.gov/gene/about-generif

Genes (81):
- ABCB1 (ATP binding cassette subfamily B member 1)
- ACHE (acetylcholinesterase (Yt blood group))
- ADAM10 (ADAM metallopeptidase domain 10)
- AIF1 (allograft inflammatory factor 1)
- APCS (amyloid P component, serum)
- APOE (apolipoprotein E)
- APP (amyloid beta precursor protein)
- AQP1 (aquaporin 1 (Colton blood group))
- AQP4 (aquaporin 4)
- B2M (beta-2-microglobulin)
- BACE1 (beta-secretase 1)
- BAX (BCL2 associated X, apoptosis regulator)
- C1QA (complement C1q A chain)
- C4BPA (complement component 4 binding protein alpha)
- C9orf72 (C9orf72-SMCR8 complex subunit)
- CALHM1 (calcium homeostasis modulator 1)
- CASP12 (caspase 12 (gene/pseudogene))
- CD163 (CD163 molecule)
- CD63 (CD63 molecule)
- CD81 (CD81 molecule)
- CD83 (CD83 molecule)
- CFH (complement factor H)
- CHGA (chromogranin A)
- CHGB (chromogranin B)
- CHI3L1 (chitinase 3 like 1)
- CRYAB (crystallin alpha B)
- CSF1R (colony stimulating factor 1 receptor)
- CTSD (cathepsin D)
- CYBB (cytochrome b-245 beta chain)
- DAB1 (DAB adaptor protein 1)
- DSP (desmoplakin)
- EIF2AK2 (eukaryotic translation initiation factor 2 alpha kinase 2)
- ENO1 (enolase 1)
- ENO2 (enolase 2)
- ETS1 (ETS proto-oncogene 1, transcription factor)
- F2RL1 (F2R like trypsin receptor 1)
- FABP3 (fatty acid binding protein 3)
- GH1 (growth hormone 1)
- GPLD1 (glycosylphosphatidylinositol specific phospholipase D1)
- GRM8 (glutamate metabotropic receptor 8)
- GRN (granulin precursor)
- HECTD2 (HECT domain E3 ubiquitin protein ligase 2)
- HSPD1 (heat shock protein family D (Hsp60) member 1)
- IAPP (islet amyloid polypeptide)
- IL17A (interleukin 17A)
- KCNA1 (potassium voltage-gated channel subfamily A member 1)
- KCNA2 (potassium voltage-gated channel subfamily A member 2)
- KCNA6 (potassium voltage-gated channel subfamily A member 6)
- MAP2 (microtubule associated protein 2)
- MAPK1 (mitogen-activated protein kinase 1)
- MAPT (microtubule associated protein tau)
- MEFV (MEFV innate immunity regulator, pyrin)
- MIR146A (microRNA 146a)
- MTMR7 (myotubularin related protein 7)
- NEFH (neurofilament heavy chain)
- NEFL (neurofilament light chain)
- NES (nestin)
- OPTN (optineurin)
- PADI2 (peptidyl arginine deiminase 2)
- PARK7 (Parkinsonism associated deglycase)
- PDIA3 (protein disulfide isomerase family A member 3)
- PLCXD3 (phosphatidylinositol specific phospholipase C X domain containing 3)
- PRND (prion like protein doppel)
- PRNP (prion protein (Kanno blood group))
- PRNT (prion locus lncRNA, testis expressed)
- PSEN1 (presenilin 1)
- RARB (retinoic acid receptor beta)
- RELN (reelin)
- RPSA (ribosomal protein SA)
- SLC1A3 (solute carrier family 1 member 3)
- SNCA (synuclein alpha)
- SPRN (shadow of prion protein)
- STMN2 (stathmin 2)
- TBP (TATA-box binding protein)
- TF (transferrin)
- TREM2 (triggering receptor expressed on myeloid cells 2)
- YWHAB (tyrosine 3-monooxygenase/tryptophan 5-monooxygenase activation protein beta)
- YWHAE (tyrosine 3-monooxygenase/tryptophan 5-monooxygenase activation protein epsilon)
- YWHAG (tyrosine 3-monooxygenase/tryptophan 5-monooxygenase activation protein gamma)
- YWHAH (tyrosine 3-monooxygenase/tryptophan 5-monooxygenase activation protein eta)
- YWHAQ (tyrosine 3-monooxygenase/tryptophan 5-monooxygenase activation protein theta)
